Samd7 (sterile alpha motif domain containing 7)
Mus musculus, TransmiR v3, ChIP-seq

Level 1: binding at a predicted promoter (4):
mmu-mir-743a, mmu-mir-7029, mmu-mir-743b, mmu-mir-3471-1

Level 2: binding at a promoter supported by high-throughput data (2):
- mmu-mir-692-2
- mmu-mir-692-3
